regulation of renal sodium excretion
Homo sapiens, Harmonizome dataset GO Biological Process Annotations 2015

Any process that modulates the amount of sodium excreted in urine over a unit of time. (Gene Ontology, GO_0035813)

Link: http://amigo.geneontology.org/amigo/term/GO:0035813
Set type: biological process

Genes (22):
- ADORA1 (adenosine A1 receptor)
- AGT (angiotensinogen)
- AGTR1 (angiotensin II receptor type 1)
- AGTR2 (angiotensin II receptor type 2)
- AVP (arginine vasopressin)
- AVPR1A (arginine vasopressin receptor 1A)
- AVPR2 (arginine vasopressin receptor 2)
- COMT (catechol-O-methyltransferase)
- CORIN (corin, serine peptidase)
- DRD2 (dopamine receptor D2)
- DRD3 (dopamine receptor D3)
- EDN1 (endothelin 1)
- EDNRB (endothelin receptor type B)
- KNG1 (kininogen 1)
- NPPB (natriuretic peptide B)
- NPR1 (natriuretic peptide receptor 1)
- OXT (oxytocin/neurophysin I prepropeptide)
- SPX (spexin hormone)
- TAC1 (tachykinin precursor 1)
- TACR1 (tachykinin receptor 1)
- UTS2 (urotensin 2)
- UTS2R (urotensin 2 receptor)
